# Thyroid Hypoplasia

Organism: Homo sapiens
Source: Enrichr library GeDiPNet 2023
Set type: genes associated with a disease
Resource: http://gedipnet.bicnirrh.res.in/

Genes (10):
TCOF1 KAT6B ADAMTSL1 NKX2-5 GLI3 TSHR SLC26A4 POLR1D PAX8 POLR1C
